iModulon: Uncharacterized-8 iModulon
Species: Pseudomonas aeruginosa PAO1
Database: iModulonDB, dataset precise411
Category: Translational
Method: independent component analysis of an RNA expression compendium
Expression variance explained: 0.25%

Member genes:
- dsbB (PA0538): disulfide bond formation protein [Post-translational modification, protein turnover,and chaperones]
- PA2475: cytochrome P450 [Secondary metabolites biosynthesis, transport, and catabolism]
- dsbG (PA2476): thiol:disulfide interchange protein DsbG [Post-translational modification, protein turnover,and chaperones]
- PA2477: thiol:disulfide interchange protein [Energy production and conversion]
- PA2478: thiol:disulfide interchange protein DsbD [Energy production and conversion]
- PA2479: two-component response regulator [Signal transduction mechanisms]
- PA2480: two-component sensor [Signal transduction mechanisms]
- mexF (PA2494): resistance-nodulation-cell division (RND) multidrug efflux transporter MexF [Intracellular trafficking, secretion, and vesicular transport]
- oprN (PA2495): multidrug efflux outer membrane protein OprN [Cell wall/membrane/envelope biogenesis]
- PA2506: hypothetical protein
- PA4803: hypothetical protein [Secondary metabolites biosynthesis, transport, and catabolism]
